OR52E6 (Homo sapiens): relations recorded in curated interaction databases

OR52E6 interacts with GOLGA8K (BioGRID) [PMID 32296183].